Relations of Homo sapiens USP11 in curated interaction databases, through Pathway Commons

USP11 interacts with AAAS (BioGRID) [PMID 33567341]; ABCD3 (BioGRID) [PMID 33567341, 36490346]; ABCE1 (BioGRID) [PMID 33567341]; ACTA2 (BioGRID) [PMID 33567341]; ACTR3 (BioGRID) [PMID 36490346]; ADD1 (BioGRID) [PMID 36490346]; ADD3 (BioGRID) [PMID 36490346]; ADGRE5 (BioGRID) [PMID 36490346]; ADSL (BioGRID) [PMID 33567341]; ALDH1B1 (BioGRID) [PMID 33567341]; ALDH1L1 (BioGRID) [PMID 29979702]; ALDOA (BioGRID) [PMID 36490346]; AMBRA1 (BioGRID) [PMID 30166453]; AMOT (IntAct/BioGRID) [PMID 19615732]; AP2A1 (BioGRID) [PMID 36490346]; AP2A2 (BioGRID) [PMID 36490346]; AP2B1 (BioGRID) [PMID 36490346]; ARL2BP (BioGRID) [PMID 33961781]; ASNS (BioGRID) [PMID 33567341]; ASXL1 (BioGRID) [PMID 36180891]; ASXL2 (BioGRID) [PMID 36180891]; ASXL3 (BioGRID) [PMID 36180891]; ATAD3B (IntAct/BioGRID) [PMID 19615732]; ATG10 (IntAct/BioGRID) [PMID 20562859, 33961781]; ATG14 (BioGRID) [PMID 34600886].
USP11 interacts with ATG4C (IntAct/BioGRID) [PMID 20562859]; ATOH1 (BioGRID) [PMID 27542412]; ATP1A1 (BioGRID) [PMID 33567341, 36490346]; ATP1B3 (BioGRID) [PMID 36490346]; ATP2A1 (BioGRID) [PMID 33567341]; ATP2B4 (BioGRID) [PMID 36490346]; ATP5F1A (BioGRID) [PMID 33567341]; ATP5F1B (BioGRID) [PMID 33567341]; ATP5MF (BioGRID) [PMID 36490346]; ATP5MG (BioGRID) [PMID 36490346]; ATXN7L3 (IntAct/BioGRID) [PMID 24981860]; AURKA (BioGRID) [PMID 33669244]; BAG5 (BioGRID) [PMID 33567341]; BAP1 (BioGRID) [PMID 35446349]; BDH1 (BioGRID) [PMID 36490346]; BECN1 (BioGRID) [PMID 34600886]; BLMH (BioGRID) [PMID 33567341]; BLTP3A (IntAct/BioGRID) [PMID 26496610]; BMI1 (IntAct/BioGRID) [PMID 20601937]; BRCA1 (BioGRID) [PMID 30894746]; BRCA2 (IntAct/DIP/BioGRID) [PMID 15314155, 26649820]; BRD1 (BioGRID) [PMID 31753913]; BRD4 (BioGRID) [PMID 32416067]; BRD7 (BioGRID) [PMID 30940648]; BRPF3 (BioGRID) [PMID 31753913].
USP11 interacts with BSG (BioGRID) [PMID 36490346]; BUB3 (IntAct/BioGRID) [PMID 19615732]; C9orf78 (BioGRID) [PMID 35241646]; CAD (BioGRID) [PMID 33567341]; CAND1 (IntAct/BioGRID) [PMID 21145461]; CAPZA1 (BioGRID) [PMID 36490346]; CAPZB (BioGRID) [PMID 36490346]; CBX2 (IntAct) [PMID 20601937]; CBX4 (IntAct) [PMID 20601937]; CBX6 (IntAct) [PMID 20601937]; CBX7 (IntAct) [PMID 20601937]; CBX8 (IntAct/BioGRID) [PMID 20601937]; CCND1 (BioGRID) [PMID 21654808]; CCNF (BioGRID) [PMID 36114006]; CCT2 (BioGRID) [PMID 33567341]; CCT3 (BioGRID) [PMID 33567341]; CCT5 (BioGRID) [PMID 33567341]; CCT8 (BioGRID) [PMID 33567341]; CD38 (BioGRID) [PMID 36490346]; CD4 (BioGRID) [PMID 36490346]; CD5 (BioGRID) [PMID 36490346]; CDC25A (BioGRID) [PMID 28675297]; CDC27 (IntAct/BioGRID) [PMID 19615732]; CDKN1A (BioGRID) [PMID 23443559, 29666278, 35414784]; CDSN (BioGRID) [PMID 33567341].
USP11 interacts with CENPE (BioGRID) [PMID 29293652]; CFL1 (BioGRID) [PMID 36490346]; CHCHD1 (BioGRID) [PMID 32877691]; CHD4 (BioGRID) [PMID 31504778]; CIAO1 (IntAct/BioGRID) [PMID 17353931]; CIC (BioGRID) [PMID 29844126]; CITED1 (BioGRID) [PMID 33961781]; CLEC11A (BioGRID) [PMID 33961781]; CLEC16A (BioGRID) [PMID 36538041]; CLK3 (BioGRID) [PMID 23602568, 33567341]; CLLU1-AS1 (BioGRID) [PMID 33961781]; CNOT8 (IntAct/BioGRID) [PMID 26496610]; COPA (BioGRID) [PMID 33567341]; CORO1A (BioGRID) [PMID 36490346]; CORO1C (BioGRID) [PMID 36490346]; COX5B (BioGRID) [PMID 36490346]; COX7A2 (BioGRID) [PMID 36490346]; CREM (BioGRID) [PMID 35227662]; CRY1 (BioGRID) [PMID 25756610]; CRY2 (BioGRID) [PMID 25756610]; CRYZL1 (BioGRID) [PMID 33567341]; CS (IntAct/BioGRID) [PMID 19615732]; CTNNA1 (BioGRID) [PMID 22863883]; CTNNB1 (BioGRID) [PMID 30323974]; CTPS1 (BioGRID) [PMID 33567341].
USP11 interacts with CTR9 (BioGRID) [PMID 36490346]; CUL1 (IntAct/BioGRID) [PMID 21145461]; CUL3 (BioGRID) [PMID 35563538]; CUL4B (IntAct/BioGRID) [PMID 21145461]; CYB5B (BioGRID) [PMID 36490346]; DBN1 (BioGRID) [PMID 36490346]; DCD (BioGRID) [PMID 36490346]; DDB1 (BioGRID) [PMID 33567341]; DDOST (BioGRID) [PMID 36490346]; DDX1 (BioGRID) [PMID 33567341]; DDX17 (BioGRID) [PMID 33567341, 36490346]; DDX19B (IntAct/BioGRID) [PMID 26496610]; DDX39A (BioGRID) [PMID 33567341]; DDX3X (BioGRID) [PMID 33567341]; DDX3Y (BioGRID) [PMID 33567341]; DDX5 (BioGRID) [PMID 36490346]; DECR2 (IntAct/BioGRID) [PMID 32296183]; DES (BioGRID) [PMID 33567341]; DHX15 (BioGRID) [PMID 33567341]; DHX40 (BioGRID) [PMID 33567341]; DHX9 (BioGRID) [PMID 33567341, 36490346]; DISC1 (IntAct) [PMID 31413325]; DKC1 (BioGRID) [PMID 36490346]; DNAJA1 (BioGRID) [PMID 33567341]; DNAJC10 (BioGRID) [PMID 33567341].
USP11 interacts with DNAJC17 (BioGRID) [PMID 33957083]; DNAJC7 (BioGRID) [PMID 33957083]; DONSON (BioGRID) [PMID 28191891]; DPY30 (BioGRID) [PMID 36490346]; DSCAM (IntAct) [PMID 35914814]; DUSP2 (BioGRID) [PMID 28675297]; DUSP26 (BioGRID) [PMID 28675297]; DUSP4 (BioGRID) [PMID 28675297]; DYNC1H1 (BioGRID) [PMID 29293652]; DYRK1B (IntAct/BioGRID) [PMID 23602568]; DYRK4 (IntAct/BioGRID) [PMID 23602568]; E2F1 (BioGRID) [PMID 34044068]; ECT2 (BioGRID) [PMID 22990118]; EEF1A1 (BioGRID) [PMID 33567341]; EEF1G (BioGRID) [PMID 33567341, 36490346]; EEF2 (BioGRID) [PMID 33567341]; EFHD2 (BioGRID) [PMID 28040451]; EIF3A (BioGRID) [PMID 36490346]; EIF3C (BioGRID) [PMID 36490346]; EIF3L (BioGRID) [PMID 36490346]; EIF4B (IntAct/BioGRID) [PMID 19615732, 22863883, 29483509]; ELOB (IntAct/BioGRID) [PMID 26496610]; ENO1 (BioGRID) [PMID 33567341, 36490346]; ENO3 (BioGRID) [PMID 33567341]; EPB41 (BioGRID) [PMID 36490346].
USP11 interacts with ERBIN (BioGRID) [PMID 36490346]; ESPL1 (IntAct/BioGRID) [PMID 26496610]; EXD2 (BioGRID) [PMID 33567341]; EXOSC10 (BioGRID) [PMID 29395067]; EYA3 (BioGRID) [PMID 28675297]; FAF1 (BioGRID) [PMID 26389662, 28443643, 33567341]; FAF2 (BioGRID) [PMID 36490346]; FARSA (IntAct/BioGRID) [PMID 19615732, 33567341]; FASN (BioGRID) [PMID 32703400]; FBXO32 (BioGRID) [PMID 33462405]; FBXO38 (BioGRID) [PMID 30804394]; FBXO45 (IntAct/BioGRID) [PMID 19615732]; FLII (BioGRID) [PMID 36490346]; FLOT1 (BioGRID) [PMID 36490346]; FMR1 (IntAct/BioGRID) [PMID 31413325, 33567341, 36490346]; FOXI2 (IntAct/BioGRID) [PMID 25609649]; FOXJ3 (IntAct/BioGRID) [PMID 25609649]; FOXP3 (IntAct/BioGRID) [PMID 25609649]; FXR1 (BioGRID) [PMID 33567341]; GAPDH (BioGRID) [PMID 33567341]; GARS1 (BioGRID) [PMID 22863883]; GIGYF2 (IntAct/BioGRID) [PMID 19615732, 36490346]; GNA15 (BioGRID) [PMID 36490346]; GNAI2 (BioGRID) [PMID 36490346]; GNAI3 (BioGRID) [PMID 36490346].
USP11 interacts with GNAS (BioGRID) [PMID 36490346]; GRB10 (IntAct/BioGRID) [PMID 31980649]; GRWD1 (BioGRID) [PMID 33567341]; GTSE1 (IntAct/BioGRID) [PMID 19615732]; H1-0 (BioGRID) [PMID 36490346]; H1-1 (BioGRID) [PMID 33567341]; H2AX (BioGRID) [PMID 26507658, 31504778]; HDAC1 (BioGRID) [PMID 31504778]; HDAC2 (BioGRID) [PMID 31504778]; HEXIM1 (BioGRID) [PMID 29845934]; HMG20A (BioGRID) [PMID 36490346]; HNRNPA0 (BioGRID) [PMID 36490346]; HNRNPD (IntAct/BioGRID) [PMID 26496610, 36490346]; HNRNPF (BioGRID) [PMID 33567341]; HNRNPH1 (BioGRID) [PMID 33567341]; HNRNPH2 (BioGRID) [PMID 33567341]; HNRNPK (BioGRID) [PMID 33567341]; HNRNPM (BioGRID) [PMID 33567341]; HNRNPR (BioGRID) [PMID 33567341, 36490346]; HNRNPU (BioGRID) [PMID 33567341]; HSCB (IntAct/BioGRID) [PMID 28380382]; HSP90AA1 (BioGRID) [PMID 33567341]; HSP90AB1 (BioGRID) [PMID 33567341]; HSP90AB2P (BioGRID) [PMID 33567341]; HSP90AB3P (BioGRID) [PMID 33567341].
USP11 interacts with HSP90AB4P (BioGRID) [PMID 33567341]; HSPA1A (BioGRID) [PMID 31504778, 33567341]; HSPA1B (BioGRID) [PMID 31504778, 33567341]; HSPA1L (BioGRID) [PMID 33567341, 33957083]; HSPA2 (BioGRID) [PMID 33567341]; HSPA4 (BioGRID) [PMID 33567341]; HSPA4L (BioGRID) [PMID 33567341]; HSPA5 (BioGRID) [PMID 33567341]; HSPA7 (BioGRID) [PMID 31504778, 33567341]; HSPA8 (BioGRID) [PMID 31504778, 33567341]; HSPA9 (BioGRID) [PMID 33567341]; HSPB8 (IntAct/BioGRID) [PMID 32707033]; HSPD1 (BioGRID) [PMID 33567341]; HSPH1 (BioGRID) [PMID 22863883, 33567341]; HULC (BioGRID) [PMID 32572027]; ICAM3 (BioGRID) [PMID 36490346]; IFT43 (IntAct/BioGRID) [PMID 28514442, 33961781]; IFTAP (IntAct) [PMID 35016035]; IGF2BP3 (BioGRID) [PMID 33594305]; ILF3 (BioGRID) [PMID 32509388]; IMMT (BioGRID) [PMID 36490346]; IRS4 (BioGRID) [PMID 33567341]; IVNS1ABP (IntAct/BioGRID) [PMID 19615732]; JAM3 (BioGRID) [PMID 36490346]; JUN (IntAct) [PMID 25609649].
USP11 interacts with KAT6A (BioGRID) [PMID 36180891]; KCTD6 (IntAct/BioGRID) [PMID 19615732, 29293652]; KEAP1 (IntAct/BioGRID) [PMID 19615732]; KIAA0930 (IntAct/BioGRID) [PMID 19615732, 33567341]; KLF4 (BioGRID) [PMID 34114341]; KLHL13 (IntAct/BioGRID) [PMID 19615732]; KPNA2 (BioGRID) [PMID 33567341]; KPNB1 (BioGRID) [PMID 36490346]; KRAS (BioGRID) [PMID 34079125]; KRT78 (BioGRID) [PMID 33567341]; LARS1 (BioGRID) [PMID 33567341]; LCK (BioGRID) [PMID 36490346]; LCP1 (BioGRID) [PMID 36490346]; LGALS9 (BioGRID) [PMID 36490346]; LIMA1 (BioGRID) [PMID 36490346]; LIMS1 (IntAct/BioGRID) [PMID 23414517]; LLGL1 (BioGRID) [PMID 26919101]; LMNB1 (BioGRID) [PMID 36490346]; LRP8 (IntAct/BioGRID) [PMID 26496610]; LRRFIP2 (BioGRID) [PMID 36490346]; LSM12 (BioGRID) [PMID 36490346]; LYZ (BioGRID) [PMID 33567341]; MAP1LC3C (IntAct/BioGRID) [PMID 20562859]; MAP2K3 (IntAct/BioGRID) [PMID 31980649]; MAPK14 (IntAct/BioGRID) [PMID 23602568, 32707033].
USP11 interacts with MAPK6 (BioGRID) [PMID 26972000]; MATR3 (BioGRID) [PMID 33567341, 36490346]; MBD3 (BioGRID) [PMID 31504778]; MCM3 (BioGRID) [PMID 33567341]; MCM5 (BioGRID) [PMID 33567341]; MCM7 (BioGRID) [PMID 33567341]; MIDEAS (IntAct/BioGRID) [PMID 26496610]; MIER2 (IntAct/BioGRID) [PMID 26186194, 28514442, 33961781]; MKI67 (BioGRID) [PMID 36490346]; MLF2 (BioGRID) [PMID 32703400]; MOB2 (BioGRID) [PMID 37536630]; MOGS (IntAct/BioGRID) [PMID 26496610]; MOV10 (BioGRID) [PMID 22658674]; MPHOSPH9 (IntAct/BioGRID) [PMID 19615732]; MPRIP (BioGRID) [PMID 36490346]; MRE11 (IntAct/BioGRID) [PMID 19615732, 33567341]; MRPL1 (BioGRID) [PMID 36490346]; MRPS31 (BioGRID) [PMID 36490346]; MSN (BioGRID) [PMID 36490346]; MSX1 (BioGRID) [PMID 35055037]; MT-CO2 (BioGRID) [PMID 36490346]; MTA2 (BioGRID) [PMID 31504778]; MTCH2 (BioGRID) [PMID 36490346]; MTHFD1 (BioGRID) [PMID 33567341]; MTOR (BioGRID) [PMID 34600886].
USP11 interacts with MTREX (BioGRID) [PMID 36490346]; MTX2 (BioGRID) [PMID 36490346]; MYC (BioGRID) [PMID 29467282, 30415952, 36708875]; MYCBP2 (IntAct/BioGRID) [PMID 19615732]; MYCN (BioGRID) [PMID 30894746]; MYH10 (BioGRID) [PMID 33567341, 36490346]; MYH14 (BioGRID) [PMID 33567341]; MYH9 (BioGRID) [PMID 33567341, 35831314, 36490346]; MYL6 (BioGRID) [PMID 36490346]; MYL6B (BioGRID) [PMID 36490346]; MYO18A (BioGRID) [PMID 36490346]; MYO1B (BioGRID) [PMID 33567341]; MYO1C (BioGRID) [PMID 33567341]; MYO1D (BioGRID) [PMID 33567341]; MYO1G (BioGRID) [PMID 36490346]; MYO6 (IntAct/BioGRID) [PMID 19615732, 33567341]; MZT1 (IntAct/BioGRID) [PMID 26496610]; NCSTN (BioGRID) [PMID 36490346]; NDUFA5 (BioGRID) [PMID 36490346]; NDUFA7 (BioGRID) [PMID 36490346]; NDUFS1 (BioGRID) [PMID 36490346]; NDUFS3 (BioGRID) [PMID 36490346]; NDUFS5 (BioGRID) [PMID 36490346]; NDUFS6 (BioGRID) [PMID 36490346]; NDUFS8 (BioGRID) [PMID 36490346].
USP11 interacts with NDUFV2 (BioGRID) [PMID 36490346]; NEDD8 (IntAct/BioGRID) [PMID 21145461]; NET1 (IntAct/BioGRID) [PMID 19615732]; NFE2L2 (BioGRID) [PMID 33531626]; NKX2-5 (IntAct/BioGRID) [PMID 35140242]; NNT (BioGRID) [PMID 36490346]; NONO (BioGRID) [PMID 33369124]; NOTCH1 (IntAct/BioGRID) [PMID 23022380]; NPEPPS (BioGRID) [PMID 33567341]; NPTN (BioGRID) [PMID 36490346]; NRBF2 (BioGRID) [PMID 34600886]; NSUN2 (BioGRID) [PMID 33567341]; NTRK1 (BioGRID) [PMID 25921289]; NUMA1 (BioGRID) [PMID 36490346]; NUP153 (IntAct/BioGRID) [PMID 19615732]; NXF1 (BioGRID) [PMID 22658674]; OSBP (BioGRID) [PMID 22863883]; OSBPL10 (IntAct/BioGRID) [PMID 19615732]; OSBPL9 (IntAct/BioGRID) [PMID 19615732]; OTUD1 (IntAct/BioGRID) [PMID 19615732]; OTUD5 (IntAct/BioGRID) [PMID 19615732]; PALB2 (IntAct/DIP/BioGRID) [PMID 26649820]; PAM (BioGRID) [PMID 29293652]; PARP1 (BioGRID) [PMID 31504778, 33567341]; PATZ1 (BioGRID) [PMID 33567341].
USP11 interacts with PCGF2 (IntAct/BioGRID) [PMID 20601937]; PCK1 (BioGRID) [PMID 21726808]; PCK2 (BioGRID) [PMID 33567341]; PCNA (BioGRID) [PMID 32703400]; PCNP (IntAct/BioGRID) [PMID 26496610]; PELP1 (BioGRID) [PMID 36490346]; PFKP (BioGRID) [PMID 33567341]; PGAM5 (IntAct/BioGRID) [PMID 19615732]; PGK1 (BioGRID) [PMID 36490346]; PHB1 (BioGRID) [PMID 27025967]; PHF7 (BioGRID) [PMID 33961781]; PHKA2 (BioGRID) [PMID 33567341]; PIK3C3 (IntAct/BioGRID) [PMID 20562859, 34600886]; PIK3R2 (BioGRID) [PMID 33567341]; PIK3R4 (BioGRID) [PMID 34600886]; PIP (BioGRID) [PMID 33567341]; PKM (BioGRID) [PMID 33567341]; PKN2 (IntAct/BioGRID) [PMID 19615732, 33567341]; PLEKHA4 (BioGRID) [PMID 31091453]; PLK1 (BioGRID) [PMID 29293652]; PML (BioGRID) [PMID 24487962]; PNMA2 (BioGRID) [PMID 32703400]; PNN (BioGRID) [PMID 36490346]; POLDIP3 (BioGRID) [PMID 36490346]; POLR1A (IntAct/BioGRID) [PMID 19615732, 33567341].
USP11 interacts with POLR1B (IntAct/BioGRID) [PMID 19615732, 33567341]; POLR1C (IntAct/BioGRID) [PMID 19615732]; POLR2E (IntAct/BioGRID) [PMID 19615732]; PPARG (IntAct) [PMID 20195357]; PPIA (BioGRID) [PMID 36490346]; PPP1CA (BioGRID) [PMID 31521612]; PPP1CC (BioGRID) [PMID 36490346]; PPP1R12A (BioGRID) [PMID 36490346]; PPP1R16B (IntAct/BioGRID) [PMID 28330616]; PPP2R1B (BioGRID) [PMID 33567341]; PPP2R2A (BioGRID) [PMID 33567341]; PPP2R5A (BioGRID) [PMID 33567341]; PRDX1 (BioGRID) [PMID 36490346]; PRDX2 (BioGRID) [PMID 33567341, 36490346]; PRMT1 (BioGRID) [PMID 34728620]; PRMT3 (BioGRID) [PMID 22863883]; PROM1 (BioGRID) [PMID 35975322]; PRPH (BioGRID) [PMID 33567341]; PRRC2A (BioGRID) [PMID 36490346]; PRRC2B (IntAct/BioGRID) [PMID 19615732]; PRRC2C (BioGRID) [PMID 36490346]; PRSS2 (BioGRID) [PMID 33567341]; PRSS3 (BioGRID) [PMID 33567341]; PSMA1 (BioGRID) [PMID 35831314]; PSMC4 (BioGRID) [PMID 33567341].
USP11 interacts with PSMD1 (BioGRID) [PMID 33567341]; PTBP1 (BioGRID) [PMID 33567341]; PTEN (BioGRID) [PMID 31592114]; PTP4A1 (IntAct/BioGRID) [PMID 28330616, 28675297]; PTP4A2 (IntAct/BioGRID) [PMID 28330616, 28675297]; PTP4A3 (BioGRID) [PMID 28675297]; PTPA (BioGRID) [PMID 29293652]; PTPN14 (IntAct) [PMID 18408009]; PTPN23 (BioGRID) [PMID 28675297]; PYHIN1 (BioGRID) [PMID 28077445]; RAB11A (IntAct/BioGRID) [PMID 29568061]; RAB5A (IntAct/BioGRID) [PMID 29568061]; RACK1 (BioGRID) [PMID 32703400]; RAD50 (IntAct/BioGRID) [PMID 19615732]; RAE1 (IntAct/BioGRID) [PMID 19615732, 29293652, 36490346]; RANBP9 (BioGRID/HPRD) [PMID 12084015]; RAPGEF2 (IntAct/BioGRID) [PMID 26496610]; RBBP4 (BioGRID) [PMID 31504778]; RBBP7 (BioGRID) [PMID 31504778]; RBM14 (BioGRID) [PMID 36490346]; RBM15B (BioGRID) [PMID 22939629]; RCC2 (BioGRID) [PMID 36490346]; RECQL4 (BioGRID) [PMID 29229926]; RELB (IntAct/DIP/BioGRID/HPRD) [PMID 14743216, 27609421]; RFC4 (BioGRID) [PMID 36490346].
USP11 interacts with RIGI (BioGRID) [PMID 32513696]; RIN3 (IntAct/BioGRID) [PMID 32552912]; RING1 (IntAct/BioGRID) [PMID 20601937]; RMND5A (BioGRID) [PMID 29911972]; RNF2 (IntAct/BioGRID) [PMID 20601937]; RNF4 (BioGRID) [PMID 25969536]; RPN1 (BioGRID) [PMID 32703400, 33567341]; RPS2 (BioGRID) [PMID 33567341]; RPS27A (BioGRID) [PMID 33567341]; RPS6KB1 (BioGRID) [PMID 29483509]; RSPH1 (IntAct) [PMID 35914814]; RUFY1 (BioGRID) [PMID 36282215]; SAMHD1 (BioGRID) [PMID 33567341]; SAP18 (BioGRID) [PMID 36490346]; SCAMP1 (BioGRID) [PMID 36490346]; SCHIP1 (IntAct) [PMID 20195357]; SDHA (BioGRID) [PMID 36490346]; SEC23A (BioGRID) [PMID 22863883]; SEC61A1 (IntAct/BioGRID) [PMID 19615732]; SEMA3B (IntAct/BioGRID) [PMID 26496610]; SETD4 (IntAct/BioGRID) [PMID 24981860]; SETDB1 (IntAct/BioGRID/HPRD) [PMID 16169070]; SETX (BioGRID) [PMID 34526504]; SFXN1 (BioGRID) [PMID 36490346]; SHC1 (IntAct/BioGRID) [PMID 31980649].
USP11 interacts with SINHCAF (BioGRID) [PMID 22865885]; SIPA1L1 (IntAct/BioGRID) [PMID 19615732]; SIRT6 (BioGRID) [PMID 34244565]; SIRT7 (BioGRID) [PMID 22586326]; SKIC8 (BioGRID) [PMID 36490346]; SLC16A1 (BioGRID) [PMID 36490346]; SLC25A13 (BioGRID) [PMID 33567341]; SLC25A3 (BioGRID) [PMID 36490346]; SLC2A1 (BioGRID) [PMID 36490346]; SMAD6 (BioGRID) [PMID 24850914]; SMAD7 (BioGRID) [PMID 22773947, 24850914]; SNAI1 (BioGRID) [PMID 28067227, 31911859]; SNAP23 (BioGRID) [PMID 36490346]; SNRNP200 (BioGRID) [PMID 36490346]; SNRPB2 (BioGRID) [PMID 36490346]; SNU13 (BioGRID) [PMID 36490346]; SORT1 (IntAct/BioGRID) [PMID 26496610]; SOX4 (IntAct/BioGRID) [PMID 35140242]; SP7 (IntAct/BioGRID) [PMID 35140242]; SPDL1 (BioGRID) [PMID 30258100]; SPRTN (BioGRID) [PMID 33567341]; SPRYD3 (IntAct/BioGRID) [PMID 19615732, 29293652]; SPSB2 (BioGRID) [PMID 33961781]; SPTA1 (BioGRID) [PMID 28040451]; SPTBN1 (BioGRID) [PMID 36490346].
USP11 interacts with SPTLC2 (BioGRID) [PMID 33567341]; SRP72 (BioGRID) [PMID 36490346]; SRP9 (BioGRID) [PMID 36490346]; SRRT (BioGRID) [PMID 36490346]; SRSF1 (BioGRID) [PMID 36490346]; SRSF5 (BioGRID) [PMID 36490346]; SSX2IP (IntAct/BioGRID) [PMID 19615732]; STK11 (IntAct/BioGRID) [PMID 14676191]; SUMO2 (BioGRID) [PMID 25969536]; SUPT16H (BioGRID) [PMID 36490346]; TAF15 (BioGRID) [PMID 36490346]; TBL3 (IntAct/HPRD) [PMID 16169070]; TBP (IntAct) [PMID 20601937]; TBR1 (BioGRID) [PMID 33567341]; TCEAL1 (IntAct/BioGRID) [PMID 17353931, 19615732, 26186194, 26496610, 28514442, 33961781]; TCEAL2 (IntAct/BioGRID) [PMID 19615732, 33567341, 33961781]; TCEAL4 (IntAct/BioGRID) [PMID 19615732, 26496610, 36490346]; TCEAL9 (IntAct/BioGRID) [PMID 17353931]; TCF4 (IntAct/BioGRID) [PMID 25609649]; TCP1 (BioGRID) [PMID 33567341]; TDP1 (IntAct/BioGRID) [PMID 24981860]; TEAD2 (IntAct/BioGRID) [PMID 25609649]; TGFBR1 (BioGRID) [PMID 22773947]; THRAP3 (BioGRID) [PMID 33567341]; TIA1 (BioGRID) [PMID 29395067].
USP11 interacts with TKT (BioGRID) [PMID 33567341]; TMOD3 (BioGRID) [PMID 36490346]; TMPO (BioGRID) [PMID 36490346]; TOP2B (BioGRID) [PMID 36490346]; TP53 (IntAct/BioGRID) [PMID 19615732, 25471832, 33567341, 34141823]; TPM3 (BioGRID) [PMID 36490346]; TPM4 (BioGRID) [PMID 36490346]; TPT1 (BioGRID) [PMID 28846114]; TRA2A (BioGRID) [PMID 36490346]; TRIM25 (BioGRID) [PMID 29117863]; TRIM27 (IntAct/BioGRID) [PMID 26496610]; TRIM28 (BioGRID) [PMID 33567341, 36490346]; TRIM66 (BioGRID) [PMID 31753913]; TRIM67 (BioGRID) [PMID 36215168]; TRIP12 (IntAct/BioGRID) [PMID 19615732, 36490346]; TRUB1 (IntAct/BioGRID) [PMID 28514442]; TUBA1C (BioGRID) [PMID 33567341]; TUBAL3 (BioGRID) [PMID 33567341]; TUBB (BioGRID) [PMID 33567341]; TUBB2B (BioGRID) [PMID 33567341]; TUBB3 (BioGRID) [PMID 29293652, 33567341]; TUBB4A (BioGRID) [PMID 33567341]; TUBB4B (BioGRID) [PMID 33567341]; TUBB6 (BioGRID) [PMID 33567341]; TULP3 (BioGRID) [PMID 33187986].
USP11 interacts with TXN (BioGRID) [PMID 33567341]; UBA1 (IntAct/BioGRID) [PMID 26496610, 33567341]; UBA52 (BioGRID) [PMID 33567341]; UBB (BioGRID) [PMID 33567341]; UBC (BioGRID) [PMID 22195557, 28190767, 29576527, 33141564, 33567341]; UBE2Q1 (IntAct/BioGRID) [PMID 26496610]; UHRF1 (BioGRID) [PMID 22411829, 36490346]; UQCRC1 (BioGRID) [PMID 36490346]; UQCRC2 (BioGRID) [PMID 36490346]; USP15 (BioGRID) [PMID 19615732, 28276505, 29299163, 33378683]; USP17L7 (BioGRID) [PMID 33567341]; USP4 (IntAct/BioGRID) [PMID 19615732, 22706160, 33567341, 33961781]; USP7 (IntAct/BioGRID) [PMID 19615732, 20601937, 22411829, 26496610, 30367141, 30804394 and 2 more]; UTP4 (BioGRID) [PMID 33567341]; VAPA (BioGRID) [PMID 36490346]; VCP (BioGRID) [PMID 33567341, 36490346]; VDAC1 (BioGRID) [PMID 36490346]; VDAC2 (BioGRID) [PMID 36490346]; VDAC3 (BioGRID) [PMID 36490346]; VGLL4 (IntAct/BioGRID) [PMID 26186194, 28042509, 28514442]; VIM (BioGRID) [PMID 33567341]; VIRMA (BioGRID) [PMID 29507755]; WDR6 (BioGRID) [PMID 33567341]; WRAP53 (BioGRID) [PMID 22939629]; WRNIP1 (BioGRID) [PMID 19615732].
USP11 interacts with XIAP (IntAct/BioGRID) [PMID 19615732, 28040451]; XPC (BioGRID) [PMID 22939629]; XPO1 (BioGRID) [PMID 33567341]; XPO7 (BioGRID) [PMID 22863883]; XRCC5 (BioGRID) [PMID 28040451, 33567341]; XRCC6 (BioGRID) [PMID 32703400, 33567341]; YWHAQ (BioGRID) [PMID 36490346]; ZC3HAV1 (BioGRID) [PMID 36490346]; ZCCHC3 (BioGRID) [PMID 36490346]; ZMYM2 (BioGRID) [PMID 32891193]; ZNF24 (IntAct/BioGRID) [PMID 19615732]; ZNF598 (IntAct/BioGRID) [PMID 26496610]; ZNHIT3 (BioGRID) [PMID 28561026]; ZRANB1 (BioGRID) [PMID 35944360]; ZUP1 (BioGRID) [PMID 29476094, 29563501].